water homeostasis (GO:0030104)
Caenorhabditis elegans, WormEnrichr library Coexpression Predicted GO Biological Process 2018

Set type: genes predicted for the term from their co-expression with genes already linked to it

Genes (130):
- plx-1 (Sema domain-containing protein)
- mca-2 (Calcium-transporting ATPase)
- plc-1 (1-phosphatidylinositol 4,5-bisphosphate phosphodiesterase epsilon-1;Phosphoinositide phospholipase C)
- eef-1A.2 (Elongation factor 1-alpha)
- acly-1 (putative ATP-citrate synthase)
- unc-53 (Adapter protein unc-53;Calponin-homology (CH) domain-containing protein)
- shn-1 (Protein shank)
- vab-19 (ANK_REP_REGION domain-containing protein)
- zfh-2 (Zinc Finger and Homeobox;Zinc finger homeobox protein 4;Zinc finger protein)
- copb-1 (Coatomer subunit beta)
- unc-68 (Ryanodine receptor)
- zfp-1 (Zinc finger protein zfp-1)
- mlc-1 (Myosin regulatory light chain 1)
- unc-16 (JNK-interacting protein)
- gon-1 (A disintegrin and metalloproteinase with thrombospondin motifs gon-1;Peptidase M12B domain-containing protein)
- fbl-1 (Fibulin-1)
- egl-15 (Myoblast growth factor receptor egl-15;receptor protein-tyrosine kinase)
- Y70G10A.3 (Solute carrier organic anion transporter family member)
- nhl-2 (B box-type domain-containing protein)
- agef-1 (SEC7 domain-containing protein)
- hxk-2 (Phosphotransferase)
- Y41D4A.4 (Transmembrane 9 superfamily member)
- nkb-3 (Sodium/potassium-transporting ATPase subunit beta;putative sodium/potassium-transporting ATPase subunit beta-3)
- alh-8 (putative methylmalonate-semialdehyde/malonate-semialdehyde dehydrogenase)
- kcc-1 (K+/Cl-Cotransporter;Solute carrier family 12 member 6)
- unc-22 (Twitchin;non-specific serine/threonine protein kinase)
- ceh-18 (Homeobox protein ceh-18;POU domain protein)
- egl-8 (1-phosphatidylinositol 4,5-bisphosphate phosphodiesterase;1-phosphatidylinositol 4,5-bisphosphate phosphodiesterase beta egl-8;Phosphoinositide phospholipase C)
- snf-3 (Sodium- and chloride-dependent betaine transporter)
- egl-19 (Voltage-dependent L-type calcium channel subunit alpha)
- T04B8.5 (Solute carrier family 12 member 9)
- unc-11 (Phosphatidylinositol-binding clathrin assembly protein unc-11)
- epg-5 (Ectopic P granules protein 5)
- eps-8 (SAM domain-containing protein;SH3 domain-containing protein)
- myo-3 (Myosin-3)
- gap-1 (C2 domain-containing protein;GTPase Activating Protein family;Ras GTPase-activating protein gap-1)
- smp-2 (Sema domain-containing protein)
- erm-1 (Moesin/ezrin/radixin homolog 1)
- itr-1 (Inositol 1,4,5-trisphosphate receptor itr-1)
- par-1 (Serine/threonine-protein kinase par-1)
- ncr-1 (NPC intracellular cholesterol transporter 1 homolog 1)
- ctsa-2 (Carboxypeptidase)
- gtl-1 (TRPM SLOG domain-containing protein)
- pat-12 (Protein pat-12)
- adt-2 (A disintegrin and metalloproteinase with thrombospondin motifs adt-2;Peptidase M12B domain-containing protein)
- lev-11 (Levamisole resistant protein 11;Tropomyosin;Tropomyosin isoforms a/b/d/f;Tropomyosin isoforms c/e)
- vab-10 (Calponin-homology (CH) domain-containing protein;GAR domain-containing protein;Microtubule-actin cross-linking factor 1;Nesprin-1;Spectrin beta chain)
- unc-82 (Protein kinase domain-containing protein)
- R08F11.1 (Glycosyl-hydrolase family 116 catalytic region domain-containing protein;Non-lysosomal glucosylceramidase)
- rde-12 (DEAD-box ATP-dependent RNA helicase rde-12)
- dlk-1 (Mitogen-activated protein kinase kinase kinase dlk-1)
- nhx-4 (Sodium/hydrogen exchanger)
- tat-5 (Phospholipid-transporting ATPase;putative phospholipid-transporting ATPase tat-5)
- unc-52 (Basement membrane proteoglycan;Basement membrane-specific heparan sulfate proteoglycan core protein;Ig-like domain-containing protein)
- zoo-1 (Tight junction protein ZO-1)
- sqd-1 (RRM domain-containing protein)
- lin-18 (Inactive tyrosine-protein kinase RYK)
- mrp-1 (ABC-type glutathione-S-conjugate transporter)
- ace-2 (Carboxylic ester hydrolase)
- egl-4 (cGMP-dependent protein kinase;cGMP-dependent protein kinase egl-4)
- tsn-1 (Staphylococcal nuclease domain-containing protein 1)
- copb-2 (putative coatomer subunit beta')
- unc-70 (Spectrin beta chain)
- tsg-101 (Tumor susceptibility gene 101 protein)
- mbl-1 (Muscleblind-like protein)
- cpna-1 (Copine family protein 1)
- acy-3 (adenylate cyclase)
- emb-9 (Collagen alpha-1(IV) chain)
- sma-10 (Leucine-rich repeats and immunoglobulin-like domains protein sma-10)
- hpo-11 (Protein kinase domain-containing protein)
- kcc-2 (K+/Cl-Cotransporter)
- tax-6 (Serine/threonine-protein phosphatase 2B catalytic subunit)
- elo-3 (Putative fatty acid elongase 3)
- tub-2 (Tubby C-terminal domain-containing protein)
- nhx-8 (Sodium/hydrogen exchanger)
- let-805 (Fibronectin type-III domain-containing protein;SHOCT domain-containing protein)
- nep-2 (Neprilysin-2)
- gcy-28 (Receptor-type guanylate cyclase gcy-28)
- pgp-3 (Multidrug resistance protein pgp-3)
- rack-1 (Small ribosomal subunit protein RACK1)
- tat-2 (Phospholipid-transporting ATPase)
- nhl-1 (RING finger protein nhl-1;RING-type domain-containing protein)
- myo-1 (Myosin-1)
- catp-7 (Cation-transporting ATPase)
- tpa-1 (Protein kinase C-like 1)
- vha-12 (V-type proton ATPase subunit B 1)
- klf-1 (Kruppel-like factor 1)
- K02F3.2 (putative calcium-binding mitochondrial carrier K02F3.2)
- egl-10 (Regulator of G-protein signaling egl-10)
- pgp-10 (P-GlycoProtein related)
- epg-3 (Ectopic P granules protein 3;Transmembrane protein 49)
- deb-1 (Vinculin)
- nxf-1 (Nuclear RNA export factor 1)
- copg-1 (Coatomer subunit gamma;putative coatomer subunit gamma)
- vha-6 (V-type proton ATPase 116 kDa subunit a 3)
- spl-3 (sphinganine-1-phosphate aldolase)
- let-2 (Collagen alpha-2(IV) chain)
- rle-1 (Regulation of longevity by E3 ubiquitin-protein ligase)
- tbc-14 (TBC1 domain family member 15)
- sma-9 (Transcription factor sma-9)
- pat-2 (Integrin alpha pat-2)
- chc-1 (putative clathrin heavy chain 1)
- unc-44 (AO66 ankyrin;Ankyrin-2;Trans-sialidase;UNC-44;ZU5 domain-containing protein)
- unc-116 (Kinesin heavy chain)
- rbc-1 (RAVE complex protein Rav1 C-terminal domain-containing protein)
- nkb-1 (Sodium/potassium-transporting ATPase subunit beta-1)
- csq-1 (Calsequestrin)
- camt-1 (Calmodulin-binding transcription activator homolog 1)
- T04A8.7 (1,4-alpha-glucan branching enzyme)
- hda-4 (Histone deacetylase 4)
- wars-1 (Tryptophan--tRNA ligase, cytoplasmic)
- eat-6 (Sodium/potassium-transporting ATPase subunit alpha)
- lin-14 (Protein lin-14)
- uso-1 (Uso1_p115_head domain-containing protein)
- egl-44 (TEA domain-containing protein;Transcription enhancer factor-like protein egl-44)
- copa-1 (Coatomer subunit alpha)
- gck-4 (Protein kinase domain-containing protein)
- rabx-5 (Rab5 GDP/GTP exchange factor)
- pck-2 (Phosphoenolpyruvate carboxykinase)
- hif-1 (Hypoxia-inducible factor 1;PAS domain-containing protein)
- gon-2 (LSDAT_euk domain-containing protein;Transient receptor potential channel)
- cst-2 (Serine/threonine-protein kinase cst-1)
- C04E12.4 (PAW domain-containing protein)
- gck-3 (Germinal center kinase 3)
- dhcr-24 (Delta(24)-sterol reductase;Delta(24)-sterol reductase homolog dhcr-24)
- slo-1 (BK channel;Calcium-activated potassium channel slo-1)
- eat-17 (Rab GTPase-activating protein eat-17)
- mca-3 (Calcium-transporting ATPase)
- pde-6 (Phosphodiesterase;putative 3',5'-cyclic phosphodiesterase pde-6)
- B0303.11 (Solute carrier family 12 protein B0303.11)
